PD138574
Homo sapiens, Probes & Drugs

Targets (4):
- FLT3 (fms related receptor tyrosine kinase 3): biochemical pActivity 9.2
- MAPK1 (mitogen-activated protein kinase 1): biochemical pActivity 5.1
- MAP3K7 (mitogen-activated protein kinase kinase kinase 7): inhibitor; covalent; biochemical pActivity 7.36
- MAP2K1 (mitogen-activated protein kinase kinase 1): covalent; biochemical pActivity 7.11
